OMIM Gene-Disease Associations
Organism: Homo sapiens
Source: Harmonizome
Disease- or phenotype-causing gene mutations for heritable human diseases or phenotypes curated from biomedical publications

SPG11 (amyotrophic lateral sclerosis 5, juvenile recessive)
HINT1 (neuromyotonia and axonal neuropathy, autosomal recessive)
OPHLC (omphalocele due to duplication of 1p31.3)
GJB2 (keratoderma, palmoplantar, with deafness)
BLK (maturity-onset diabetes of the young, type 11)
APOE (hyperlipoproteinemia, type iii)
ASXL1, SF3B1, TET2 (myelodysplastic syndrome, somatic)
HLA-DPB1 ({beryllium disease, chronic, susceptibility to})
COL1A2 (osteogenesis imperfecta, type iii)
ALAD ({lead poisoning, susceptibility to})
DSC3 (?hypotrichosis and recurrent skin vesicles)
LOXHD1 (deafness, autosomal recessive 77)
POU3F4 (deafness, x-linked 2)
FKRP (muscular dystrophy-dystroglycanopathy (congenital with brain and eye anomalies), type a, 5)
WM2 ({macroglobulinemia, waldenstrom, susceptibility to, 2})
EGFR (adenocarcinoma of lung, response to tyrosine kinase inhibitor in)
ACO2 (infantile cerebellar-retinal degeneration; A neurodegenerative disease that is characterized by onset between ages 2 and 6 months of truncal hypotonia, athetosis, seizures, and ophthalmologic abnormalities, particularly optic atrophy and retinal degeneration. (Human Disease Ontology, DOID_0050883))
ACSL4 (mental retardation, x-linked 63)
APMR3 (alopecia-mental retardation syndrome 3)
TBX22 (cleft palate with ankyloglossia)
APP (alzheimer disease 1, familial)
ACTA1 (nemaline myopathy 3, autosomal dominant or recessive)
CACNA1F (cone-rod dystropy, x-linked, 3)
MYBPC1 (arthrogryposis, distal, type 1b)
CLCN2 ({epilepsy, juvenile myoclonic, susceptibility to, 8})
PDE6H (achromatopsia 6)
HLCS (holocarboxylase synthetase deficiency; A multiple carboxylase deficiency that involves a deficiency in holocarboxylase synthetase. (Human Disease Ontology, DOID_859))
CASP8 ({breast cancer, protection against})
CYP11B2 ({low renin hypertension, susceptibility to})
CHIT1 ([chitotriosidase deficiency])
